Organism: Gallus gallus
Source: Gene Ontology annotations
Aspect: biological process
Evidence codes: IBA biological aspect of ancestor; IEA electronic annotation

Genes annotated directly (1):
- CADM1 (cell adhesion molecule 1): involved in, IBA; IEA

GO term: susceptibility to natural killer cell mediated cytotoxicity
The process of causing a cell to become susceptible to natural killer cell mediated cytotoxicity.
Identifier: GO:0042271
Synonyms: susceptibility to natural killer cell mediated cell death; susceptibility to natural killer cell mediated cell killing; susceptibility to NK cell mediated cell death; susceptibility to NK cell mediated cell killing; susceptibility to NK cell mediated cytolysis; susceptibility to NK cell mediated cytotoxicity
Parent terms: is a positive regulation of natural killer cell mediated cytotoxicity
